# familial erythrocytosis 8

Organism: Mus musculus
Source: Alliance of Genome Resources disease annotations
Evidence codes: IEA electronic annotation

A primary polycythemia characterized by erythrocytosis and in some cases hemolytic anemia that has material basis in homozygous or compound heterozygous mutation in the BPGM gene on chromosome 7q33.

Associated genes (1):
- Bpgm (2,3-bisphosphoglycerate mutase): implicated via orthology, IEA based on BPGM (Hsa)

Identifier: DOID:0111630
Synonyms: Bisphosphoglycerate Mutase Deficiency; BISPHOSPHOGLYCEROMUTASE DEFICIENCY; BPGM DEFICIENCY; DEFICIENCY OF BISPHOSPHOGLYCERATE MUTASE; diphosphoglycerate mutase deficiency of erythrocyte; DPGM deficiency
Parent terms: is a primary polycythemia; is a inherited metabolic disorder
